DLD (Homo sapiens): relations recorded in curated interaction databases

DLD interacts with AARS2 (BioGRID) [PMID 34079125]; AASDHPPT (IntAct/BioGRID) [PMID 29128334]; ABHD10 (IntAct/BioGRID) [PMID 29128334]; ACAT1 (BioGRID) [PMID 26344197]; ACBD3 (IntAct/BioGRID) [PMID 29128334]; ACIN1 (IntAct/BioGRID) [PMID 29128334]; ACP1 (IntAct/BioGRID) [PMID 29128334]; ACTN1 (IntAct/BioGRID) [PMID 29128334]; ACTN4 (IntAct/BioGRID) [PMID 29128334]; ACTR1A (IntAct/BioGRID) [PMID 29128334]; ADRM1 (IntAct/BioGRID) [PMID 29128334]; AGR2 (BioGRID) [PMID 30575818]; AIFM1 (IntAct/BioGRID) [PMID 26344197, 29128334]; AIMP1 (IntAct/BioGRID) [PMID 29128334]; AIMP2 (IntAct/BioGRID) [PMID 29128334, 35831314]; AK2 (IntAct/BioGRID) [PMID 22939629, 29128334]; AK4 (IntAct/BioGRID) [PMID 29128334]; ALDOC (BioGRID) [PMID 26344197]; ANP32A (IntAct/BioGRID) [PMID 29128334]; ANXA7 (IntAct/BioGRID) [PMID 29128334]; AP1B1 (IntAct/BioGRID) [PMID 29128334, 35831314]; AP1M1 (IntAct/BioGRID) [PMID 29128334]; AP1S2 (IntAct/BioGRID) [PMID 29128334]; AP3S1 (IntAct/BioGRID) [PMID 29128334]; API5 (IntAct/BioGRID) [PMID 29128334].
DLD interacts with APRT (IntAct/BioGRID) [PMID 29128334]; ARCN1 (IntAct/BioGRID) [PMID 29128334]; ARF1 (IntAct/BioGRID) [PMID 29128334]; ARF4 (IntAct/BioGRID) [PMID 29128334]; ARHGAP24 (IntAct/BioGRID) [PMID 32203420]; ARHGAP39 (BioGRID) [PMID 32203420]; ASB15 (BioGRID) [PMID 24337577]; ASS1 (BioGRID) [PMID 22863883]; ATF1 (BioGRID) [PMID 25192599]; ATF2 (IntAct/BioGRID) [PMID 22304920]; ATG3 (IntAct/BioGRID) [PMID 29128334]; ATP1A1 (BioGRID) [PMID 35681168]; ATP1B1 (BioGRID) [PMID 26344197]; ATP1B3 (BioGRID) [PMID 26344197]; ATP5F1B (IntAct) [PMID 28892042]; ATXN10 (IntAct/BioGRID) [PMID 29128334]; ATXN3 (BioGRID) [PMID 30455355]; BAG1 (BioGRID) [PMID 34428256]; BAG2 (IntAct/BioGRID) [PMID 29128334]; BANF1 (IntAct/BioGRID) [PMID 29128334]; BCKDHA (BioGRID) [PMID 31536960]; BCL2L13 (BioGRID) [PMID 31536960]; BCLAF1 (IntAct/BioGRID) [PMID 29128334]; BIRC3 (BioGRID) [PMID 30948266]; BMI1 (IntAct) [PMID 34316702].
DLD interacts with BMP2K (IntAct) [PMID 35452674]; BOLA2 (IntAct/BioGRID) [PMID 29128334]; BOLA2B (IntAct/BioGRID) [PMID 29128334]; BTRC (IntAct/BioGRID) [PMID 26186194, 28514442, 33961781, 37689310]; BUB3 (IntAct/BioGRID) [PMID 29128334]; C1QBP (IntAct) [PMID 28892042]; CACYBP (IntAct/BioGRID) [PMID 29128334]; CALD1 (IntAct/BioGRID) [PMID 30021884]; CAND1 (IntAct) [PMID 21145461]; CAP1 (IntAct/BioGRID) [PMID 29128334]; CAPZB (BioGRID) [PMID 26344197]; CARS1 (BioGRID) [PMID 35831314]; CCDC124 (IntAct/BioGRID) [PMID 29128334]; CCNF (BioGRID) [PMID 36114006]; CCT2 (IntAct/BioGRID) [PMID 29128334]; CCT7 (IntAct/BioGRID) [PMID 29128334]; CCT8 (IntAct/BioGRID) [PMID 29128334]; CDC37 (IntAct/BioGRID) [PMID 29128334]; CDC42 (IntAct/BioGRID) [PMID 29128334]; CDK1 (IntAct/BioGRID) [PMID 29128334]; CDK9 (IntAct/BioGRID) [PMID 29128334]; CEP135 (IntAct) [PMID 35709258]; CEP152 (IntAct) [PMID 35709258]; CFL2 (BioGRID) [PMID 35831314]; CFTR (IntAct) [PMID 26618866, 36012204].
DLD interacts with CHORDC1 (IntAct/BioGRID) [PMID 29128334]; CKB (IntAct/BioGRID) [PMID 22863883, 29128334]; CLTB (IntAct/BioGRID) [PMID 29128334]; CNDP2 (BioGRID) [PMID 22863883]; COLGALT1 (BioGRID) [PMID 35831314]; COPA (IntAct/BioGRID) [PMID 29128334]; COPE (IntAct/BioGRID) [PMID 29128334]; COPS4 (IntAct/BioGRID) [PMID 29128334]; COPS7B (IntAct/BioGRID) [PMID 29128334]; COPS8 (IntAct/BioGRID) [PMID 29128334]; COPZ1 (IntAct/BioGRID) [PMID 29128334]; COX8A (BioGRID) [PMID 34079125]; CPSF6 (IntAct/BioGRID) [PMID 29128334]; CREG1 (BioGRID) [PMID 31536960]; CS (BioGRID) [PMID 31536960, 34079125]; CSNK2B (IntAct/BioGRID) [PMID 29128334]; CSTF1 (BioGRID) [PMID 26344197]; CSTF3 (IntAct/BioGRID) [PMID 29128334]; CTH (BioGRID) [PMID 26344197]; CTNNA1 (IntAct/BioGRID) [PMID 29128334]; CUL3 (IntAct) [PMID 21145461]; CUL5 (IntAct) [PMID 21145461]; CUTA (BioGRID) [PMID 31536960]; CXCL14 (IntAct/BioGRID) [PMID 29128334]; DAP3 (IntAct/BioGRID) [PMID 29128334].
DLD interacts with DARS1 (IntAct/BioGRID) [PMID 29128334, 35831314]; DBT (IntAct/BioGRID) [PMID 22939629, 26186194, 28514442, 33961781]; DCD (IntAct/BioGRID) [PMID 29128334]; DCTPP1 (IntAct/BioGRID) [PMID 29128334]; DDRGK1 (BioGRID) [PMID 32807901]; DDX1 (IntAct/BioGRID) [PMID 29128334]; DDX23 (IntAct/BioGRID) [PMID 29128334]; DDX28 (IntAct) [PMID 28892042]; DDX39B (IntAct/BioGRID) [PMID 27684187, 29128334]; DHTKD1 (BioGRID) [PMID 26186194, 26344197]; DIABLO (IntAct/BioGRID) [PMID 29128334]; DKC1 (IntAct/BioGRID) [PMID 29128334]; DLAT (IntAct/BioGRID) [PMID 22939629, 26186194, 26344197, 28514442, 28892042, 33961781 and 1 more]; DLST (IntAct/BioGRID) [PMID 26186194, 26344197, 28514442, 28892042, 33961781, 35831314]; DNAJA1 (IntAct/BioGRID) [PMID 29128334]; DNAJA2 (IntAct/BioGRID) [PMID 29128334]; DNAJC4 (BioGRID) [PMID 33957083]; DNAJC6 (BioGRID) [PMID 28675297]; DOCK8 (IntAct/BioGRID) [PMID 32203420]; DPP3 (BioGRID) [PMID 22863883]; DSC1 (IntAct/BioGRID) [PMID 29128334]; DSP (IntAct/BioGRID) [PMID 29128334]; DTYMK (IntAct/BioGRID) [PMID 29128334]; DYNC1LI1 (IntAct/BioGRID) [PMID 29128334]; DYNC1LI2 (BioGRID) [PMID 28718761].
DLD interacts with DYNLL1 (IntAct/BioGRID) [PMID 29128334]; ECHS1 (IntAct/BioGRID) [PMID 29128334]; ECI1 (BioGRID) [PMID 31536960]; EEF1B2 (IntAct/BioGRID) [PMID 29128334]; EEF1D (IntAct/BioGRID) [PMID 29128334]; EEF1E1 (IntAct/BioGRID) [PMID 29128334]; EEF1G (IntAct/BioGRID) [PMID 29128334]; EEF2 (IntAct/BioGRID) [PMID 29128334]; EHD1 (IntAct/BioGRID) [PMID 29128334]; EIF2AK2 (IntAct/BioGRID) [PMID 29128334]; EIF2B1 (IntAct/BioGRID) [PMID 29128334]; EIF2B2 (IntAct/BioGRID) [PMID 29128334]; EIF2S1 (IntAct/BioGRID) [PMID 29128334]; EIF2S3B (IntAct) [PMID 29128334]; EIF3A (IntAct/BioGRID) [PMID 29128334]; EIF3B (IntAct/BioGRID) [PMID 29128334]; EIF3C (IntAct/BioGRID) [PMID 29128334]; EIF3D (IntAct/BioGRID) [PMID 29128334]; EIF3F (IntAct/BioGRID) [PMID 29128334]; EIF3G (IntAct/BioGRID) [PMID 29128334]; EIF3I (IntAct/BioGRID) [PMID 29128334]; EIF3K (IntAct/BioGRID) [PMID 29128334]; EIF3M (IntAct/BioGRID) [PMID 29128334]; EIF4A3 (IntAct/BioGRID) [PMID 29128334]; EIF4G1 (IntAct/BioGRID) [PMID 29128334].
DLD interacts with ELAVL1 (IntAct/BioGRID) [PMID 29128334]; ELP2 (IntAct/BioGRID) [PMID 29128334]; EMC2 (BioGRID) [PMID 27342126]; ENO3 (IntAct/BioGRID) [PMID 29128334]; EPRS1 (IntAct/BioGRID) [PMID 29128334]; ERAL1 (IntAct) [PMID 28892042]; ERH (IntAct/BioGRID) [PMID 29128334]; ESR2 (IntAct) [PMID 25604459]; ETF1 (IntAct/BioGRID) [PMID 29128334]; ETFA (IntAct/BioGRID) [PMID 29128334]; ETFB (BioGRID) [PMID 22939629]; FADD (IntAct) [PMID 30561431]; FAM98B (IntAct/BioGRID) [PMID 29128334]; FARSA (IntAct/BioGRID) [PMID 29128334]; FASN (IntAct/BioGRID) [PMID 29128334]; FASTKD2 (IntAct) [PMID 28892042]; FBL (IntAct/BioGRID) [PMID 29128334]; FBXO21 (BioGRID) [PMID 26186194]; FBXW11 (IntAct/BioGRID) [PMID 26186194, 28514442, 33961781]; FEN1 (IntAct/BioGRID) [PMID 29128334]; FH (BioGRID) [PMID 26344197]; FHIP2B (IntAct) [PMID 34882091]; FMC1 (IntAct/BioGRID) [PMID 26186194, 28514442, 33961781]; FMR1 (IntAct/BioGRID) [PMID 29128334]; FN1 (IntAct/BioGRID) [PMID 19738201].
DLD interacts with FSCN1 (BioGRID) [PMID 31298480]; FUS (BioGRID) [PMID 25192599]; G3BP1 (IntAct/BioGRID) [PMID 29128334]; GABARAPL1 (IntAct) [PMID 20562859]; GALK1 (IntAct/BioGRID) [PMID 29128334]; GART (IntAct/BioGRID) [PMID 29128334]; GATA2 (IntAct/BioGRID) [PMID 35140242]; GATAD2A (IntAct/BioGRID) [PMID 29128334]; GATD3 (IntAct/BioGRID) [PMID 29128334]; GGH (BioGRID) [PMID 22939629]; GNB2 (BioGRID) [PMID 37689310]; GNLY (HPRD) [PMID 14638692]; GORASP2 (BioGRID) [PMID 35831314]; GRB2 (IntAct) [PMID 12577067]; GSR (BioGRID) [PMID 31536960]; GSTP1 (IntAct/BioGRID) [PMID 29128334]; H1-10 (IntAct/BioGRID) [PMID 29128334]; H2AC4 (IntAct/BioGRID) [PMID 29128334]; H2AC8 (IntAct/BioGRID) [PMID 29128334]; H2AZ2 (IntAct/BioGRID) [PMID 29128334]; H2BC10 (IntAct/BioGRID) [PMID 29128334]; H2BC4 (IntAct/BioGRID) [PMID 29128334]; H2BC5 (BioGRID) [PMID 29128334]; H2BC6 (IntAct/BioGRID) [PMID 29128334]; H2BC7 (IntAct/BioGRID) [PMID 29128334].
DLD interacts with H2BC8 (IntAct/BioGRID) [PMID 29128334]; HADHA (IntAct) [PMID 28892042]; HDAC6 (IntAct/BioGRID) [PMID 26496610, 35676659]; HDLBP (IntAct/BioGRID) [PMID 29128334]; HECTD1 (BioGRID) [PMID 29511261]; HLTF (BioGRID) [PMID 26186194, 33961781]; HNRNPA0 (BioGRID) [PMID 35831314]; HNRNPA2B1 (BioGRID) [PMID 35831314]; HNRNPDL (BioGRID) [PMID 35831314]; HNRNPH2 (BioGRID) [PMID 26344197]; HOOK3 (BioGRID) [PMID 28718761]; HPRT1 (IntAct/BioGRID) [PMID 29128334]; HSD17B10 (IntAct/BioGRID) [PMID 26344197, 29128334]; HSD17B4 (IntAct/BioGRID) [PMID 29128334]; HSDL2 (IntAct/BioGRID) [PMID 26344197, 29128334]; HSP90AA2P (IntAct) [PMID 29128334]; HSP90AA4P (IntAct) [PMID 29128334]; HSP90AA5P (IntAct) [PMID 29128334]; HSP90AB3P (IntAct) [PMID 29128334]; HSP90B1 (IntAct/BioGRID) [PMID 29128334]; HSP90B2P (IntAct) [PMID 29128334]; HSPA1A (BioGRID) [PMID 32687490]; HSPA1B (BioGRID) [PMID 32687490]; HSPA4 (IntAct/BioGRID) [PMID 29128334]; HSPA5 (IntAct) [PMID 28892042].
DLD interacts with HSPA7 (BioGRID) [PMID 32687490]; HSPA9 (IntAct) [PMID 28892042]; HSPD1 (IntAct) [PMID 28892042]; HSPH1 (IntAct/BioGRID) [PMID 29128334]; HTRA2 (BioGRID) [PMID 31536960]; HTT (IntAct) [PMID 32814053]; HUWE1 (BioGRID) [PMID 25147182]; HYOU1 (IntAct/BioGRID) [PMID 29128334]; IARS1 (IntAct/BioGRID) [PMID 29128334]; IDH3A (IntAct/BioGRID) [PMID 29128334]; ILF2 (IntAct/BioGRID) [PMID 29128334]; INIP (IntAct/BioGRID) [PMID 29128334]; IRS4 (IntAct/BioGRID) [PMID 29128334]; IST1 (IntAct/BioGRID) [PMID 29128334]; ISYNA1 (BioGRID) [PMID 26344197]; ITGB1BP1 (IntAct/BioGRID) [PMID 32296183]; JUN (IntAct) [PMID 25609649]; JUP (IntAct/BioGRID) [PMID 29128334]; KCTD12 (IntAct/BioGRID) [PMID 29128334]; KGD4 (IntAct/BioGRID) [PMID 26186194, 28514442, 33961781]; KPNB1 (IntAct/BioGRID) [PMID 29128334]; LACTB (BioGRID) [PMID 31536960]; LARP1 (IntAct/BioGRID) [PMID 29128334]; LARP7 (BioGRID) [PMID 26725010]; LARS1 (IntAct/BioGRID) [PMID 29128334].
DLD interacts with LDHA (IntAct/BioGRID) [PMID 22863883, 29128334]; LDHAL6A (IntAct/BioGRID) [PMID 29128334]; LDHB (IntAct/BioGRID) [PMID 29128334]; LRPPRC (IntAct) [PMID 28892042]; LRRK2 (IntAct) [PMID 31046837]; MACROD1 (IntAct/BioGRID) [PMID 29128334]; MACROH2A1 (IntAct/BioGRID) [PMID 29128334]; MALSU1 (IntAct) [PMID 28892042]; MAP1LC3A (IntAct) [PMID 20562859]; MAP2K2 (IntAct/BioGRID) [PMID 29128334]; MAP7D3 (BioGRID) [PMID 35831314]; MAT2A (IntAct/BioGRID) [PMID 29128334]; MCAT (IntAct) [PMID 28892042]; MCM3 (IntAct/BioGRID) [PMID 29128334]; MCM4 (IntAct/BioGRID) [PMID 29128334]; MCM6 (IntAct/BioGRID) [PMID 29128334]; MDH1 (BioGRID) [PMID 31536960]; MGME1 (IntAct/BioGRID) [PMID 29128334]; MICALL2 (BioGRID) [PMID 36307841]; MIEF1 (IntAct) [PMID 28892042]; MIF (IntAct/BioGRID) [PMID 29128334]; MRM3 (IntAct) [PMID 28892042]; MRPL11 (BioGRID) [PMID 22939629]; MRPL13 (BioGRID) [PMID 22939629]; MRPL23 (BioGRID) [PMID 22939629].
DLD interacts with MRPL37 (BioGRID) [PMID 22939629]; MRPL42 (BioGRID) [PMID 22939629]; MRPL58 (IntAct) [PMID 20186120]; MRPL9 (BioGRID) [PMID 26344197]; MRPS18B (IntAct/BioGRID) [PMID 29128334]; MRPS22 (IntAct/BioGRID) [PMID 29128334]; MRPS31 (IntAct/BioGRID) [PMID 29128334]; MRPS35 (IntAct/BioGRID) [PMID 29128334]; MTERF3 (IntAct) [PMID 28892042]; MTERF4 (IntAct) [PMID 28892042]; MTG2 (IntAct) [PMID 28892042]; MTHFD1 (IntAct/BioGRID) [PMID 29128334]; MTHFD2 (IntAct/BioGRID) [PMID 29128334]; NAA10 (IntAct/BioGRID) [PMID 29128334]; NAA40 (BioGRID) [PMID 33916271]; NAA50 (IntAct/BioGRID) [PMID 29128334]; NACA (IntAct/BioGRID) [PMID 29128334]; NAP1L1 (IntAct/BioGRID) [PMID 29128334]; NCAPD3 (IntAct) [PMID 29028794]; NDUFA9 (BioGRID) [PMID 22939629]; NDUFAB1 (IntAct) [PMID 28892042]; NDUFB5 (BioGRID) [PMID 22939629]; NDUFS2 (BioGRID) [PMID 26344197]; NDUFS3 (IntAct/BioGRID) [PMID 29128334]; NFKBIE (IntAct/BioGRID) [PMID 29128334].
DLD interacts with NFS1 (IntAct/BioGRID) [PMID 26186194, 28514442, 33961781]; NFU1 (BioGRID) [PMID 31536960]; NME1 (BioGRID) [PMID 35831314]; NME2 (BioGRID) [PMID 35831314]; NOA1 (IntAct) [PMID 28892042]; NOLC1 (IntAct/BioGRID) [PMID 29128334]; NONO (BioGRID) [PMID 22939629]; NR2C2 (BioGRID) [PMID 30463901]; NSUN4 (IntAct) [PMID 28892042]; NTRK1 (BioGRID) [PMID 25921289]; NUDC (IntAct/BioGRID) [PMID 29128334]; NUDCD2 (BioGRID) [PMID 32665550]; NUDT21 (IntAct/BioGRID) [PMID 26344197, 29128334]; NUPR1 (BioGRID) [PMID 32780723]; OAT (IntAct/BioGRID) [PMID 29128334, 31536960]; OGDH (IntAct/BioGRID/HPRD) [PMID 9727038, 26186194, 26344197, 28514442, 28892042, 33961781 and 1 more]; OGDHL (IntAct/BioGRID) [PMID 26186194, 28514442, 33961781]; OGT (BioGRID) [PMID 32994395]; OLA1 (IntAct/BioGRID) [PMID 29128334]; OTUB1 (IntAct/BioGRID) [PMID 26752685, 29128334]; OTUD6B (BioGRID) [PMID 35831314]; PABPC1 (IntAct/BioGRID) [PMID 29128334]; PAFAH1B3 (IntAct/BioGRID) [PMID 29128334]; PAICS (IntAct/BioGRID) [PMID 29128334]; PARK7 (IntAct/BioGRID) [PMID 29128334].
DLD interacts with PARS2 (IntAct/BioGRID) [PMID 26186194, 28514442, 33961781]; PBDC1 (IntAct/BioGRID) [PMID 29128334]; PCBP3 (IntAct/BioGRID) [PMID 26186194, 28514442]; PCMT1 (IntAct/BioGRID) [PMID 29128334]; PDCD6IP (IntAct/BioGRID) [PMID 29128334]; PDCL3 (IntAct/BioGRID) [PMID 29128334]; PDHA1 (IntAct/BioGRID/HPRD) [PMID 14638692, 26186194, 26344197, 28514442, 28892042, 29128334 and 3 more]; PDHB (IntAct/BioGRID/HPRD) [PMID 7864652, 26186194, 28514442, 28892042, 29128334, 33961781 and 1 more]; PDHX (IntAct/DIP/BioGRID/HPRD) [PMID 7864652, 14638692, 16263718, 16442803, 26186194, 28514442 and 3 more]; PDIA6 (IntAct/BioGRID) [PMID 29128334]; PDK1 (IntAct/HPRD) [PMID 7864652, 28892042]; PDK2 (IntAct) [PMID 28892042]; PDK3 (IntAct/BioGRID) [PMID 26186194, 28514442, 28892042, 33961781]; PEPD (BioGRID) [PMID 22863883]; PFN1 (IntAct/BioGRID) [PMID 29128334]; PFN2 (IntAct/BioGRID) [PMID 29128334]; PGAM1 (IntAct/BioGRID) [PMID 29128334]; PGD (BioGRID) [PMID 31536960]; PHGDH (BioGRID) [PMID 35271311]; PITPNB (IntAct/BioGRID) [PMID 29128334]; PITRM1 (BioGRID) [PMID 31536960]; PLEKHA4 (BioGRID) [PMID 31091453]; PLOD2 (BioGRID) [PMID 35831314]; PLS3 (IntAct/BioGRID) [PMID 29128334]; PNN (IntAct/BioGRID) [PMID 29128334].
DLD interacts with POC5 (IntAct) [PMID 35709258]; POLR1C (IntAct/BioGRID) [PMID 29128334]; POLR1G (IntAct/BioGRID) [PMID 29128334]; POLR2C (IntAct/BioGRID) [PMID 29128334]; POLR2H (IntAct/BioGRID) [PMID 29128334]; POLRMT (IntAct) [PMID 28892042]; POTEKP (IntAct) [PMID 29128334]; PPA1 (IntAct/BioGRID) [PMID 29128334]; PPM1G (IntAct/BioGRID) [PMID 29128334]; PPP1CA (IntAct/BioGRID) [PMID 25593058, 29128334]; PPP2R1A (IntAct/BioGRID) [PMID 29128334]; PPP6C (IntAct/BioGRID) [PMID 28330616]; PRDX2 (IntAct/BioGRID) [PMID 29128334]; PRDX3 (IntAct/BioGRID) [PMID 29128334]; PRDX6 (IntAct/BioGRID) [PMID 29128334]; PRKAR2A (IntAct/BioGRID) [PMID 29128334]; PRKN (BioGRID) [PMID 35256949, 35509820]; PRPF19 (IntAct/BioGRID) [PMID 29128334]; PRPS1 (IntAct/BioGRID) [PMID 29128334]; PSMC1 (IntAct/BioGRID) [PMID 29128334]; PSMC3 (IntAct/BioGRID) [PMID 29128334]; PSMC4 (IntAct/BioGRID) [PMID 29128334]; PSMC5 (IntAct/BioGRID) [PMID 29128334]; PSMC6 (IntAct/BioGRID) [PMID 29128334]; PSMD10 (IntAct/BioGRID) [PMID 29128334].
DLD interacts with PSMD11 (IntAct/BioGRID) [PMID 29128334]; PSMD13 (IntAct/BioGRID) [PMID 29128334]; PSMD2 (IntAct/BioGRID) [PMID 29128334]; PSMD3 (IntAct/BioGRID) [PMID 29128334]; PSMD4 (IntAct/BioGRID) [PMID 12601813, 29128334]; PSMD6 (IntAct/BioGRID) [PMID 29128334]; PSMD7 (IntAct/BioGRID) [PMID 29128334]; PSME3 (IntAct/BioGRID) [PMID 29128334]; PSPC1 (IntAct/BioGRID) [PMID 29128334]; PTBP1 (IntAct/BioGRID) [PMID 29128334]; PTCD1 (IntAct) [PMID 28892042]; PTGES3 (IntAct/BioGRID) [PMID 29128334]; PTMA (IntAct/BioGRID) [PMID 29128334]; PYCR2 (IntAct/BioGRID) [PMID 29128334]; QARS1 (IntAct/BioGRID) [PMID 29128334]; RAB11A (IntAct/BioGRID) [PMID 29128334]; RAB1A (IntAct/BioGRID) [PMID 29128334]; RAB5C (IntAct/BioGRID) [PMID 29128334]; RANGAP1 (IntAct/BioGRID) [PMID 29128334]; RARS1 (IntAct/BioGRID) [PMID 29128334]; RB1 (BioGRID) [PMID 35831314]; RBBP4 (IntAct/BioGRID) [PMID 29128334]; RBBP7 (IntAct/BioGRID) [PMID 29128334]; RBMXL2 (IntAct/BioGRID) [PMID 29128334]; RECQL4 (BioGRID) [PMID 29229926].
DLD interacts with REXO2 (BioGRID) [PMID 31536960]; RNF113A (BioGRID) [PMID 35819319]; RNMT (BioGRID) [PMID 35831314]; RPA1 (IntAct/BioGRID) [PMID 29128334]; RPA2 (IntAct/BioGRID) [PMID 29128334]; RPA3 (IntAct/BioGRID) [PMID 29128334]; RPL10A (IntAct/BioGRID) [PMID 29128334]; RPL12 (IntAct/BioGRID) [PMID 29128334]; RPL23 (BioGRID) [PMID 22863883]; RPL27 (IntAct/BioGRID) [PMID 29128334]; RPL30 (IntAct/BioGRID) [PMID 29128334]; RSL1D1 (IntAct/BioGRID) [PMID 29128334]; RTCB (IntAct/BioGRID) [PMID 29128334]; RTRAF (IntAct/BioGRID) [PMID 29128334]; RUVBL1 (IntAct/BioGRID) [PMID 29128334]; RUVBL2 (IntAct/BioGRID) [PMID 29128334]; S100A8 (IntAct/BioGRID) [PMID 29128334]; SAR1A (IntAct/BioGRID) [PMID 29128334]; SCPEP1 (BioGRID) [PMID 35831314]; SDHA (BioGRID) [PMID 26344197]; SDHB (BioGRID) [PMID 26344197]; SEC23A (IntAct/BioGRID) [PMID 29128334]; SEC62 (BioGRID) [PMID 32788342]; SEPTIN2 (IntAct/BioGRID) [PMID 29128334]; SEPTIN7 (IntAct/BioGRID) [PMID 29128334].
DLD interacts with SERBP1 (IntAct/BioGRID) [PMID 29128334]; SERPINH1 (IntAct/BioGRID) [PMID 29128334]; SET (IntAct/BioGRID) [PMID 29128334]; SF3B6 (IntAct/BioGRID) [PMID 29128334]; SHMT2 (IntAct/BioGRID) [PMID 29128334]; SIAH1 (IntAct/BioGRID) [PMID 26186194, 28514442, 33961781]; SIAH2 (BioGRID) [PMID 26186194]; SIRT4 (IntAct) [PMID 25525879]; SIRT7 (BioGRID) [PMID 22586326]; SKP1 (IntAct/BioGRID) [PMID 29128334]; SLC2A4 (BioGRID/HPRD) [PMID 16396496]; SLIRP (IntAct) [PMID 28892042]; SLX4IP (IntAct/BioGRID) [PMID 26186194, 28514442, 33961781]; SMARCE1 (IntAct/BioGRID) [PMID 29128334]; SMC3 (IntAct/BioGRID) [PMID 29128334]; SMN1 (IntAct/BioGRID) [PMID 29128334]; SMN2 (IntAct/BioGRID) [PMID 29128334]; SMU1 (BioGRID) [PMID 37689310]; SND1 (IntAct/BioGRID) [PMID 29128334]; SNU13 (IntAct/BioGRID) [PMID 29128334]; SNX1 (IntAct/BioGRID) [PMID 29128334]; SNX12 (BioGRID) [PMID 26344197]; SNX2 (IntAct/BioGRID) [PMID 29128334]; SOAT1 (IntAct/BioGRID) [PMID 29128334]; SOCS6 (BioGRID) [PMID 28883622].
DLD interacts with SOD2 (BioGRID) [PMID 31536960]; SORL1 (IntAct/BioGRID) [PMID 26186194, 28514442]; SRP72 (IntAct/BioGRID) [PMID 29128334]; SRRT (IntAct/BioGRID) [PMID 29128334]; STAT5B (IntAct/BioGRID) [PMID 26496610]; STIP1 (BioGRID) [PMID 26344197]; STK26 (IntAct/BioGRID) [PMID 29128334]; STOML2 (IntAct/BioGRID) [PMID 29128334]; STRAP (IntAct/BioGRID) [PMID 29128334]; SUB1 (IntAct/BioGRID) [PMID 29128334]; SUCLA2 (BioGRID) [PMID 31536960]; SUCLG1 (BioGRID) [PMID 31536960]; SUCLG2 (BioGRID) [PMID 26344197]; SUPT16H (IntAct/BioGRID) [PMID 29128334]; TAF1 (IntAct/BioGRID) [PMID 30021884]; TF (BioGRID) [PMID 31536960]; TFB1M (IntAct) [PMID 28892042]; TFCP2 (BioGRID) [PMID 31501420]; THRAP3 (IntAct/BioGRID) [PMID 29128334]; TIMM13 (IntAct/BioGRID) [PMID 29128334]; TMPO (IntAct/BioGRID) [PMID 29128334]; TNFAIP8 (BioGRID) [PMID 22863883]; TOMM40 (BioGRID) [PMID 26344197]; TOMM70 (IntAct) [PMID 32838362]; TPM1 (IntAct/BioGRID) [PMID 29128334].
DLD interacts with TPM3 (IntAct) [PMID 29128334]; TRAP1 (IntAct/BioGRID) [PMID 29128334, 34079125]; TRIM28 (IntAct/BioGRID) [PMID 29128334]; TRIM67 (BioGRID) [PMID 36215168]; TRMT10C (IntAct/BioGRID) [PMID 29128334]; TSFM (IntAct/BioGRID) [PMID 29128334]; TTC4 (IntAct/BioGRID) [PMID 29128334]; TWF1 (IntAct/BioGRID) [PMID 29128334]; TXN (IntAct/BioGRID) [PMID 29128334, 35831314]; TXNDC16 (IntAct/BioGRID) [PMID 30021884]; TYK2 (BioGRID) [PMID 31536960]; UBA1 (IntAct/BioGRID) [PMID 29128334]; UBAP2 (BioGRID) [PMID 22939629]; UBAP2L (IntAct/BioGRID) [PMID 29128334]; UBE2K (IntAct/BioGRID) [PMID 29128334]; UBE2M (IntAct/BioGRID) [PMID 28581483, 29128334]; UBE2N (IntAct/BioGRID) [PMID 29128334]; UBE2S (IntAct/BioGRID) [PMID 29128334]; UCHL3 (BioGRID) [PMID 26344197]; UCK2 (IntAct/BioGRID) [PMID 29128334]; UFL1 (BioGRID) [PMID 32807901]; UFM1 (IntAct/BioGRID) [PMID 29128334]; UQCRC1 (BioGRID) [PMID 22939629]; UQCRC2 (BioGRID) [PMID 22939629]; VAT1 (IntAct/BioGRID) [PMID 29128334].
DLD interacts with VCP (IntAct/BioGRID) [PMID 29128334]; VTA1 (BioGRID) [PMID 26344197]; WDR76 (BioGRID) [PMID 31353912]; WWOX (BioGRID) [PMID 30619736]; XPO1 (BioGRID) [PMID 35831314]; XRCC5 (IntAct/BioGRID) [PMID 29128334]; XRCC6 (IntAct/BioGRID) [PMID 29128334]; YAP1 (BioGRID) [PMID 31501420]; YARS1 (IntAct/BioGRID) [PMID 29128334]; YARS2 (IntAct) [PMID 28892042]; YBX1 (IntAct) [PMID 28892042]; YWHAB (IntAct/BioGRID) [PMID 29128334]; YWHAE (IntAct/BioGRID) [PMID 29128334]; YWHAG (IntAct/BioGRID) [PMID 29128334]; YWHAH (IntAct/BioGRID) [PMID 29128334]; YWHAQ (IntAct/BioGRID) [PMID 29128334]; YWHAZ (IntAct/BioGRID) [PMID 29128334]; ZC3HAV1 (IntAct/BioGRID) [PMID 29128334]; ZDHHC5 (IntAct) [PMID 31402609]; ZFP36L2 (BioGRID) [PMID 29449217]; ZRANB1 (BioGRID) [PMID 35944360].
DLD is affected by (R)-lipoate (IntAct) [PMID 3593587, 10745006, 14681455, 16436377, 17329260, 19081061 and 3 more]; FAD (IntAct) [PMID 14681455, 16436377, 19081061, 19240034, 24534072, 29608861]; FAD(3-) (IntAct) [PMID 3593587, 10745006, 14681455, 17329260]; thiamine(1+) diphosphate(3-) (IntAct) [PMID 3593587, 10745006, 14681455, 16436377, 17329260, 19081061 and 3 more].
DLD is in a complex with BCKDHA (IntAct) [PMID 3593587, 10745006, 14681455, 17329260]; BCKDHB (IntAct) [PMID 3593587, 10745006, 14681455, 17329260]; DBT (IntAct) [PMID 3593587, 10745006, 14681455, 17329260]; DLAT (IntAct) [PMID 14681455, 16436377, 19081061, 19240034, 24534072, 29608861]; DLST (CORUM) [PMID 29211711]; KAT2A (CORUM) [PMID 29211711]; OGDH (CORUM) [PMID 29211711]; PDHA1 (IntAct) [PMID 14681455, 19081061, 19240034, 24534072, 29608861]; PDHA2 (IntAct) [PMID 14681455, 16436377, 19081061, 19240034, 24534072, 29608861]; PDHB (IntAct) [PMID 14681455, 16436377, 19081061, 19240034, 24534072, 29608861]; PDHX (IntAct) [PMID 14681455, 16436377, 19081061, 19240034, 24534072, 29608861].